Glycogen Storage Disease
Homo sapiens, DisGeNET, all sources

UMLS: C0017919
Class: Disease or Syndrome

Score 0.3 or more (27):
PHKA2, PHKG2, GYG1, G6PC1, SLC37A4, GAA, GYS2, AGL, PFKM, GBE1, PGM1, PYGM, LAMP2, PGAM2, ALDOA, ENO3, FBP1, GYS1, LDHA, PFKL, PGK1, PHKB, PYGL, EPM2A, FBP2,
GYG2, NHLRC1

Score 0.1 to 0.3 (2):
PHKA1, TRAPPC4

Score below 0.1, mostly text-mined (34):
SI, MGAM, PRKAG2, SLC2A2, BTD, ABCA1, ACADM, ANXA2, APRT, SLC25A20, SCARB1, CSF3, EHHADH, GH1, GLA, CXCL2, HADHA, HNF4A, IDUA, CXCL8, MB, MFAP1, MNAT1, PHEX, VWF,
NT5C3A, NSUN2, G6PC2, MFRP, POLDIP3, G6PC3, C1QTNF5, H3P36, H3C9P
